# adenyl nucleotide binding

Organism: Dictyostelium discoideum
Source: Gene Ontology annotations
Aspect: molecular function
Further genes annotated only to more specific terms: 802
Evidence codes: IDA direct assay

Binding to an adenyl nucleotide, an adenosine esterified with (ortho)phosphate.

Genes annotated directly (1):
- mhcA (myosin II heavy chain): enables, IDA PMID:14620745

Identifier: GO:0030554
Parent terms: is a purine nucleotide binding
Child terms with annotated genes: adenyl ribonucleotide binding (750); NADP binding (34); NAD binding (24)
